microRNA set: negative regulation of cellular response to growth factor stimulus (GO:0090288)
Species: Mus musculus
Database: miEAA, GO Annotations indirect mature

microRNAs (5):
- mmu-miR-15a-5p
- mmu-miR-466d-5p
- mmu-miR-466i-5p
- mmu-miR-466k
- mmu-miR-466l-5p
